GW768504A
Homo sapiens, Probes & Drugs

Targets (7):
- PIK3CA (phosphatidylinositol-4,5-bisphosphate 3-kinase catalytic subunit alpha): inhibitor; biochemical pActivity 6.64
- PIK3CD (phosphatidylinositol-4,5-bisphosphate 3-kinase catalytic subunit delta): inhibitor; biochemical pActivity 7.01
- TEK (TEK receptor tyrosine kinase): biochemical pActivity 6.89; cellular pActivity 6.37
- KDR (kinase insert domain receptor): biochemical pActivity 7.48
- JAK2 (Janus kinase 2): inhibitor; biochemical pActivity 6.2
- DDR1 (discoidin domain receptor tyrosine kinase 1): inhibitor; biochemical pActivity 6.23
- RET (ret proto-oncogene): inhibitor; biochemical pActivity 5.97
